Organism: Homo sapiens
Source: Enrichr library Rare Diseases GeneRIF Gene Lists
Set type: genes associated with a disease
Resource: https://www.ncbi.nlm.nih.gov/gene/about-generif

Genes (32):
SMAD4, MAML2, CEACAM5, DEFA1, SOX10, DEFA3, PRDX1, GSK3B, CREB3, UGT1A6, HOXB9, MUC2, TP63, IL33, BUB1, PRDM1, MTNR1A, BSND, CRTC3, MUC1, SLC5A5, BRAF, TGFB1, CRTC1, KIT,
DEFA4, GUCA2A, UGT1A7, HOXB7, ENAH, LEP, STK11

Gene set: Warthin's tumor
